Organism: Homo sapiens
Source: Gene Ontology annotations
Aspect: biological process
Further genes annotated only to more specific terms: 321
Evidence codes: IBA biological aspect of ancestor; IC inferred by curator; IDA direct assay; IEA electronic annotation; IEP expression pattern; IMP mutant phenotype; ISS sequence or structural similarity; NAS non-traceable author statement; TAS traceable author statement

Genes annotated directly (131):
- MIR758 (microRNA 758): involved in, IMP (part of cellular response to virus) PMID:25008898
- RNASE7 (ribonuclease A family member 7): involved in, NAS PMID:12244054; IDA PMID:16940129; IDA PMID:25075772; IBA
- RIGI (RNA sensor RIG-I): involved in, IMP PMID:19609254; IMP PMID:19631370; IEA
- CSF1 (colony stimulating factor 1): involved in, NAS PMID:22153499
- ANKRD17 (ankyrin repeat domain 17): involved in, IDA PMID:23711367; IBA
- NCF2 (neutrophil cytosolic factor 2): involved in, TAS PMID:7938008
- VIP (vasoactive intestinal peptide): involved in, IDA PMID:18603306
- NCF1 (neutrophil cytosolic factor 1): involved in, TAS PMID:7938008
- ADAR (adenosine deaminase RNA specific): involved in, TAS PMID:16475990
- CHGA (chromogranin A): involved in, NAS PMID:15723172
- TLR4 (toll like receptor 4): involved in, TAS PMID:15356140; NAS PMID:33576548; IEA
- TRIM32 (tripartite motif containing 32): involved in, TAS PMID:16175175; IDA PMID:40793792
- MAVS (mitochondrial antiviral signaling protein): involved in, IMP PMID:18818105; IMP PMID:19609254; IMP PMID:19631370
- TIFA (TRAF interacting protein with forkhead associated domain): involved in, IDA PMID:26068852; IDA PMID:28222186; IDA PMID:28877472; IDA PMID:30111836; 1 more
- CRISP3 (cysteine rich secretory protein 3): involved in, NAS PMID:12223513
- IKBKG (inhibitor of nuclear factor kappa B kinase regulatory subunit gamma): involved in, TAS PMID:18626576
- APCS (amyloid P component, serum): involved in, IDA PMID:23544079; IBA
- PJA2 (praja ring finger ubiquitin ligase 2): involved in, IMP PMID:28471450
- TREML1 (triggering receptor expressed on myeloid cells like 1): involved in, NAS PMID:12645956
- CX3CR1 (C-X3-C motif chemokine receptor 1): involved in, IC (occurs in microglial cell) PMID:23499256
- APOL1 (apolipoprotein L1): involved in, IDA PMID:17192540
- IFNB1 (interferon beta 1): involved in, IDA PMID:7813427
- PGLYRP4 (peptidoglycan recognition protein 4): involved in, NAS PMID:11461926
- IFIH1 (interferon induced with helicase C domain 1): involved in, TAS PMID:21616437; IEA
- DDX3X (DEAD-box helicase 3 X-linked): involved in, IMP PMID:18583960
- DEFB119 (defensin beta 119): involved in, IDA PMID:24449502
- IKBKB (inhibitor of nuclear factor kappa B kinase subunit beta): involved in, TAS PMID:18626576
- RIPK2 (receptor interacting serine/threonine kinase 2): involved in, IDA PMID:23806334; ISS; IBA; IEA
- SRPK2 (SRSF protein kinase 2): involved in, IC PMID:12417631
- PLD4 (phospholipase D family member 4): involved in, IMP PMID:30111894; IMP PMID:38697119; IMP PMID:40931063; IEA
- RNASE6 (ribonuclease A family member 6): involved in, IDA PMID:25075772; IBA
- PIK3CD (phosphatidylinositol-4,5-bisphosphate 3-kinase catalytic subunit delta): involved in, TAS PMID:17290298; TAS PMID:20940048; IEA
- MIR146A (microRNA 146a): involved in, IDA PMID:19333922
- IFI27 (interferon alpha inducible protein 27): involved in, IMP PMID:27194766
- BTK (Bruton tyrosine kinase): involved in, TAS PMID:19290921
- CSF1R (colony stimulating factor 1 receptor): involved in, NAS PMID:22153499
- GBP1 (guanylate binding protein 1): involved in, IDA PMID:29144452
- PLD3 (phospholipase D family member 3): involved in, IMP PMID:38697119; IEA
- RNASE3 (ribonuclease A family member 3): involved in, IDA PMID:23992292
- TLR10 (toll like receptor 10): involved in, NAS PMID:33576548
- CYBC1 (cytochrome b-245 chaperone 1): involved in, IMP PMID:30361506; ISS; IEA
- B2M (beta-2-microglobulin): involved in, IDA (occurs in amniotic fluid) PMID:23144825
- BPIFB3 (BPI fold containing family B member 3): involved in, NAS PMID:11971875
- APOBEC3A (apolipoprotein B mRNA editing enzyme catalytic subunit 3A): involved in, IDA PMID:21123384
- RNASE8 (ribonuclease A family member 8): involved in, IMP PMID:16940129; IBA
- UBE2L6 (ubiquitin conjugating enzyme E2 L6): involved in, IDA PMID:28724761
- APOBEC3G (apolipoprotein B mRNA editing enzyme catalytic subunit 3G): involved in, IDA PMID:17121840; IDA (part of defense response to virus) PMID:22915799
- TLR1 (toll like receptor 1): involved in, NAS PMID:11095740; NAS PMID:33576548
- UBA7 (ubiquitin like modifier activating enzyme 7): involved in, IDA PMID:28724761; IBA
- TTC4 (tetratricopeptide repeat domain 4): involved in, IMP PMID:29251827
- TRIM28 (tripartite motif containing 28): involved in, IBA; IEA
- CHUK (component of inhibitor of nuclear factor kappa B kinase complex): involved in, TAS PMID:18626576
- MX1 (MX dynamin like GTPase 1): involved in, TAS PMID:16202617
- TICAM2 (TIR domain containing adaptor molecule 2): involved in, NAS PMID:35979366
- CAMP (cathelicidin antimicrobial peptide): involved in, IDA (occurs in vagina) PMID:12759353; IDA PMID:14978112; IMP (occurs in zone of skin) PMID:17012259; IDA PMID:20209079; 4 more
- CORO1A (coronin 1A): involved in, NAS PMID:17341475
- COLEC12 (collectin subfamily member 12): involved in, TAS PMID:11564734; IEA
- PGLYRP3 (peptidoglycan recognition protein 3): involved in, NAS PMID:11461926
- DMBT1 (deleted in malignant brain tumors 1): involved in, TAS PMID:10485905
- DEFB114 (defensin beta 114): involved in, IMP PMID:23482568; IEA
- PGLYRP2 (peptidoglycan recognition protein 2): involved in, NAS PMID:11461926
- PYDC1 (pyrin domain containing 1): involved in, IDA PMID:12656673
- RARRES2 (retinoic acid receptor responder 2): involved in, IMP PMID:23527010; IBA
- MALT1 (MALT1 paracaspase): involved in, IBA; IEA
- GARIN5A (golgi associated RAB2 interactor 5A): involved in, ISS
- SRPK1 (SRSF protein kinase 1): involved in, IC PMID:12417631
- NLRP9 (NLR family pyrin domain containing 9): involved in, ISS
- PGLYRP1 (peptidoglycan recognition protein 1): involved in, NAS PMID:11461926; IEA
- CLEC5A (C-type lectin domain containing 5A): involved in, IDA PMID:18496526; IBA; IEA
- ADAM15 (ADAM metallopeptidase domain 15): involved in, IDA PMID:22505472; IBA
- TRIM25 (tripartite motif containing 25): involved in, TAS
- IRGM (immunity related GTPase M): involved in, IMP (occurs in macrophage) PMID:16888103; IBA
- TLR2 (toll like receptor 2): involved in, NAS PMID:11095740; TAS PMID:15356140; NAS PMID:33576548
- RNF135 (ring finger protein 135): involved in, TAS
- BCL10 (BCL10 immune signaling adaptor): involved in, IEP PMID:16831874
- TAC1 (tachykinin precursor 1): involved in, IDA PMID:18603306
- IRAK1 (interleukin 1 receptor associated kinase 1): involved in, IBA; IEA
- TICAM1 (TIR domain containing adaptor molecule 1): involved in, NAS PMID:35979366; IEA
- CYBA (cytochrome b-245 alpha chain): involved in, IMP PMID:2243141; ISS; IBA; IEA
- IRF7 (interferon regulatory factor 7): involved in, TAS PMID:17404045; IEA
- BPIFA1 (BPI fold containing family A member 1): involved in, NAS PMID:11971875; IDA PMID:23499554; IBA; IEA
- TBK1 (TANK binding kinase 1): involved in, TAS PMID:21042276; IDA PMID:25636800
- NPY (neuropeptide Y): involved in, IDA PMID:18603306
- ALPK1 (alpha kinase 1): involved in, IDA PMID:28222186; IDA PMID:28877472; IDA PMID:30111836; IBA
- NOD2 (nucleotide binding oligomerization domain containing 2): involved in, NAS PMID:17690884; IDA PMID:23806334
- F12 (coagulation factor XII): involved in, TAS PMID:2510163
- LBP (lipopolysaccharide binding protein): involved in, IC PMID:12932360; IBA; IEA; ISS PMID:2477488
- IGHM (immunoglobulin heavy constant mu): involved in, IDA PMID:21786026
- CYBB (cytochrome b-245 beta chain): involved in, TAS PMID:12716910; IMP PMID:9774399; ISS; IEA
- NLRC5 (NLR family CARD domain containing 5): involved in, IMP PMID:20434986; IEA
- RNASET2 (ribonuclease T2): involved in, IMP PMID:38697119
- MBL2 (mannose binding lectin 2): involved in, IDA PMID:23544079
- BST2 (bone marrow stromal cell antigen 2): involved in, IDA PMID:19036818; IBA
- CYLD (CYLD lysine 63 deubiquitinase): involved in, IDA PMID:26997266
- HERC5 (HECT and RLD domain containing E3 ubiquitin protein ligase 5): involved in, IDA PMID:28724761
- DEFB131A (defensin beta 131A): involved in, IMP PMID:26649771; IEA
- PTX3 (pentraxin 3): involved in, IDA PMID:23544079; IBA
- ISG15 (ISG15 ubiquitin like modifier): involved in, IDA PMID:28724761; IBA
- DEFB1 (defensin beta 1): involved in, NAS PMID:12517831; ISS; IEA
- APP (amyloid beta precursor protein): involved in, IMP (occurs in temporal lobe; occurs in cerebellum) PMID:20209079
- DEFA5 (defensin alpha 5): involved in, IMP PMID:21861459; IBA
- INAVA (innate immunity activator): involved in, IMP PMID:28436939
- OTULIN (OTU deubiquitinase with linear linkage specificity): involved in, IMP PMID:23806334; IDA PMID:26997266
- APOBEC3F (apolipoprotein B mRNA editing enzyme catalytic subunit 3F): involved in, IDA PMID:17121840
- DEFB118 (defensin beta 118): involved in, TAS PMID:10588992; IDA PMID:33224970; IEA; IBA
- TRIM4 (tripartite motif containing 4): involved in, TAS; IBA
- MFHAS1 (multifunctional ROCO family signaling regulator 1): involved in, IMP PMID:28471450; IMP PMID:28609714; IBA; IEA
- TLR6 (toll like receptor 6): involved in, NAS PMID:33576548
- LY96 (lymphocyte antigen 96): involved in, NAS PMID:33576548; IEA
- IFI6 (interferon alpha inducible protein 6): involved in, IMP PMID:25757571
- DEFB106A (defensin beta 106A): involved in, IDA PMID:24189797; IEA
- PPARG (peroxisome proliferator activated receptor gamma): involved in, TAS PMID:17145956
- VNN1 (vanin 1): involved in, IEA; ISS PMID:14966568
- JCHAIN (joining chain of multimeric IgA and IgM): involved in, IDA PMID:21786026
- DEFA4 (defensin alpha 4): involved in, IDA PMID:2500436; IBA
- DEFB104A (defensin beta 104A): involved in, IDA PMID:11481241; IEA
- TLR7 (toll like receptor 7): involved in, IMP PMID:35477763
- S100A12 (S100 calcium binding protein A12): involved in, TAS PMID:18443896
- TLR3 (toll like receptor 3): involved in, TAS PMID:15356140; IEA
- TLR9 (toll like receptor 9): involved in, TAS PMID:15356140; IEA
- ANG (angiogenin): involved in, IDA PMID:12548285; IBA
- SKP2 (S-phase kinase associated protein 2): involved in, IMP PMID:27194766
- IRAK4 (interleukin 1 receptor associated kinase 4): involved in, TAS PMID:21269878
- DEFB127 (defensin beta 127): involved in, TAS PMID:10588992; IEA
- PIK3CG (phosphatidylinositol-4,5-bisphosphate 3-kinase catalytic subunit gamma): involved in, TAS PMID:17290298
- SLPI (secretory leukocyte peptidase inhibitor): involved in, ISS; IBA; IEA
- CALCA (calcitonin related polypeptide alpha): involved in, IDA PMID:18603306
- STING1 (stimulator of interferon response cGAMP interactor 1): involved in, IMP PMID:18818105; IMP PMID:19433799; IDA PMID:21074459; IDA PMID:23910378; 3 more
- POLR3A (RNA polymerase III subunit A): involved in, IMP PMID:19609254
- TLR8 (toll like receptor 8): involved in, NAS PMID:12032557
- USP10 (ubiquitin specific peptidase 10): involved in, IDA PMID:37023208

Genes annotated directly: involved in, IEA (23):
DEFB132, DEFB108B, PYCARD, DEFB108A, C2, DEFB116, SFTPD, DEFB113, PIK3CB, DEFB133, NLRP1, DEFB110, DEFB131B, DEFB107A, NQO1, DEFB124, DEFB128, DEFB4A, DEFB134, DEFB112, DEFB103A, TRAF3, DEFB105A

Genes annotated directly: involved in, IBA (91):
TRIM51, TRIM38, TRIM62, TRIM59, IFNL4, RFPL4AL1, CLEC7A, DEFA6, FCER1G, TRIM69, TRIM17, TRIM44, TRIM15, TRIM64B, TRIM48, TRIM35, DEFA1, WFDC11, WFDC5, TRIM22, TRIM43, TRIM73, TRAF6, TRIM31, PI3,
BPI, RFPL4A, TRIM63, TRIM64, WFDC9, RFPL4B, WFDC3, TRIM51G, CRP, TRIM54, TRIM49D1, TRIM56, WFDC10B, PPP1R14B, TRIM6, TRIML2, RELA, TRIM77, TRIM13, IFNL3, ANKHD1, RFPL3, WFDC10A, RNF39, RFPL1,
WFDC12, TRIM68, TRIM40, TRIM49B, TRIM10, TRIM7, TRIM75, TRIM49C, TRIM27, TRIM60, IFNL1, TRIM5, TRIM21, TRIM49, TRIM39, REL, MEFV, TRIM34, DEFA3, ECSIT, TRIM55, TRIM58, MYD88, TRIM64C, LY86,
TRIM43B, TRIML1, TRIM61, BSPRY, RFPL2, RELB, TRIM50, WFDC2, SHFL, PML, TRIM52, TRIM72, WFDC13, IFNL2, TRIM74, TRIM41

Genes annotated directly: involved in, ISS; IEA (8):
SYK, CLEC4E, LCN2, IRF5, MSRB1, RAB2B, CLEC6A, KRT16

Genes annotated directly: involved in, IEA; IBA (6):
DEFB115, DEFB121, DEFB123, DEFB125, DEFB135, TRIM14

Shown not to apply (1):
- NRROS (negative regulator of reactive oxygen species): involved in, ISS

Complexes and other annotated entities (9):
- LY96-TLR4 toll-like receptor complex: involved in, NAS PMID:33576548
- Macrophage colony-stimulating factor-1 receptor-ligand complex: involved in, NAS PMID:22153499
- STING complex: involved in, IDA PMID:23910378
- TLR1-TLR10 toll-like receptor complex: involved in, NAS PMID:33576548
- TLR1-TLR2 toll-like receptor complex: involved in, NAS PMID:11095740
- TLR2-TLR10 toll-like receptor complex: involved in, NAS PMID:33576548
- TLR2-TLR6 toll-like receptor complex: involved in, NAS PMID:33576548
- TLR4-TLR6 toll-like receptor complex: involved in, NAS PMID:33576548
- Triffosome complex: involved in, NAS PMID:35979366

GO term: innate immune response
Innate immune responses are defense responses mediated by germline encoded components that directly recognize components of potential pathogens.
Identifier: GO:0045087
Synonyms: innate immunity; nonspecific immune response
Parent terms: is a immune response; is a defense response to symbiont
Child terms with annotated genes: complement activation, lectin pathway (13); innate immune response in mucosa (31); natural killer cell mediated immunity (41); natural killer cell activation involved in immune response (22); complement activation, alternative pathway (10); response to type I interferon (91); response to type II interferon (97); response to type III interferon (10); host-mediated suppression of symbiont invasion (25); antifungal innate immune response (20); antibacterial innate immune response (22); antiviral innate immune response (99); complement activation, GZMK pathway (12)
